Organism: Drosophila melanogaster
Source: FlyBase phenotype annotations (phenotypic class, or the anatomical structure affected)
Aspect: phenotypic class

Genes whose perturbation gives this phenotype (18):
- Hsc20 (Heat shock protein cognate 20): Hsc20<c05018> (recessive) PMID:23444034; Hsc20<f02457> (recessive) PMID:23444034
- sov (small ovary): sov<del1> (recessive) PMID:30389853
- lwr (lesswright): lwr<js1> (recessive); lwr<js2> (recessive)
- EloC (Elongin C): EloC<SH1299> PMID:24204884
- Hrb27C (Heterogeneous nuclear ribonucleoprotein at 27C): Hrb27C<J6> (recessive) PMID:30257938; Hrb27C<F2-1> (recessive) PMID:30257938
- Gmer (GDP-4-keto-6-deoxy-D-mannose 3,5-epimerase/4-reductase): Gmer<SH1931> PMID:22949680
- Marf (Mitochondrial assembly regulatory factor): Marf<F> (recessive) PMID:25313867; Marf<B> (recessive) PMID:25313867; Marf<G> (recessive) PMID:25313867; 2 more
- Su(var)3-7 (Suppressor of variegation 3-7): Su(var)3-7<7.1A> (maternal effect) PMID:12136016
- PolG1 (DNA polymerase gamma subunit 1): PolG1<Q1009A> PMID:26554610; PolG1<H1038A> PMID:26554610; PolG1<KO> (recessive) PMID:26554610
- Usp5 (Ubiquitin specific protease 5): Usp5<19-2> PMID:25152394; Usp5<leon-1> PMID:25152394
- wcy (wacky): wcy<C> PMID:26812014; wcy<D> PMID:26812014
- temp (tempura): temp<B> PMID:24492843; temp<E> PMID:24492843; temp<C> PMID:24492843; 1 more
- unc-104 (uncoordinated-104): unc-104<bris> PMID:23770702
- MTPAP (mitochondrial poly(A) polymerase): MTPAP<KO> (male) PMID:27176048
- Pka-C1 (Protein kinase, cAMP-dependent, catalytic subunit 1): Pka-C1<X4> (heat sensitive) PMID:10467582
- Mob4 (MOB kinase activator 4): Mob4<P> PMID:37259670; Mob4<SVC> PMID:37259670
- Dhc64C (Dynein heavy chain 64C): Dhc64C<ΔL3810Y3811> PMID:38949648; Dhc64C<L1952K> PMID:38949648
- Cdk8 (Cyclin-dependent kinase 8): Cdk8<K185> PMID:32330417

Phenotype: lethal - all die during third instar larval stage
A phenotype of a population that is the death of all animals in that population during the third instar larval stage.
Identifier: FBcv:0002009
Parent terms: is a lethal - all die during larval stage; is a majority die during third instar larval stage
